# mesoderm development

Organism: Drosophila melanogaster
Source: Gene Ontology annotations
Aspect: biological process
Evidence codes: IEA electronic annotation; IEP expression pattern; IGI genetic interaction; IMP mutant phenotype; NAS non-traceable author statement; TAS traceable author statement

The process whose specific outcome is the progression of the mesoderm over time, from its formation to the mature structure. The mesoderm is the middle germ layer that develops into muscle, bone, cartilage, blood and connective tissue.

Genes annotated directly (60):
- Ald1 (Aldolase 1): involved in, NAS PMID:11486054
- Alk (Anaplastic lymphoma kinase): involved in, IMP PMID:17350579
- amx (almondex): involved in, IMP PMID:1913825
- bap (bagpipe): involved in, IEP PMID:11486054
- bib (big brain): involved in, IMP PMID:1913825
- blow (blown fuse): involved in, IEP PMID:11486054
- bt (bent): involved in, IEP PMID:11486054
- CG16719 (uncharacterized protein): involved in, NAS PMID:11486054
- CG17470 (uncharacterized protein): involved in, IEP PMID:11486054
- CG3987 (uncharacterized protein): involved in, IEP PMID:11486054
- CG43897 (uncharacterized protein): involved in, IEP PMID:11486054
- CG44245 (uncharacterized protein): involved in, IEP PMID:11486054
- CG4945 (uncharacterized protein): involved in, NAS PMID:11486054
- Cip4 (Cdc42-interacting protein 4): involved in, IEP PMID:11486054
- csw (corkscrew): involved in, IMP PMID:11729154
- Delta (delta): involved in, IMP PMID:1913825; IEA
- Dgat2 (Diacylglycerol O-acyltransferase 2): involved in, NAS PMID:11486054
- dpp (decapentaplegic): involved in, IMP PMID:7700357; IGI with shn PMID:7774017
- E(spl)m8-HLH (Enhancer of split m8, helix-loop-helix): involved in, IMP PMID:1913825
- eya (eyes absent): involved in, IMP PMID:16171793
- fiz (fezzik): involved in, IEP PMID:11486054
- flw (flapwing): involved in, NAS PMID:11486054
- fog (folded gastrulation): involved in, TAS PMID:12027434
- Galphaf (G protein alpha subunit f): involved in, IEP PMID:11486054
- hll (heimdall): involved in, IEP PMID:11486054
- how (held out wings): involved in, IEP PMID:11486054
- LanA (Laminin A): involved in, IEP PMID:11486054
- Mef2 (Myocyte enhancer factor 2): involved in, IEP PMID:11486054; IMP PMID:7729689
- meso18E (meso18E): involved in, IEP PMID:11486054
- Mlc1 (Myosin alkali light chain 1): involved in, IEP PMID:11486054
- Msp300 (Muscle-specific protein 300 kDa): involved in, NAS PMID:11486054
- Myo31DF (Myosin 31DF): involved in, IEP PMID:11486054; IEA
- Myo61F (Myosin 61F): involved in, IEP PMID:11486054; IEA
- N (Notch): involved in, IMP PMID:1913825; IEA
- neur (neuralized): involved in, IMP PMID:1913825
- NimB2 (Nimrod B2): involved in, IEP PMID:11486054
- Npc2g (Niemann-Pick type C-2g): involved in, IEP PMID:11486054
- pcs (parcas): involved in, IMP PMID:16987509
- Pde8 (Phosphodiesterase 8): involved in, IEP PMID:11486054
- Prm (Paramyosin): involved in, IEP PMID:11486054
- pyr (pyramus): involved in, IMP PMID:15084280
- RhoL (Rho-like): involved in, IEP PMID:11486054
- Scgdelta (Sarcoglycan delta): involved in, IEP PMID:11486054
- shn (schnurri): involved in, IGI with dpp PMID:7774017
- Six4 (Six4): involved in, IMP PMID:16595131
- sli (slit): involved in, IEA
- sls (sallimus): involved in, IEP PMID:11486054
- sna (snail): involved in, TAS PMID:12027431; NAS PMID:12027434
- SPARC (Secreted protein, acidic, cysteine-rich): involved in, IEP PMID:11486054
- stumps (stumps): involved in, IEP PMID:11486054
- Swip-1 (Swiprosin-1): involved in, IEP PMID:11486054
- ths (thisbe): involved in, IMP PMID:19515694
- tin (tinman): involved in, IEP PMID:11486054
- twi (twist): involved in, IEP PMID:11486054; NAS PMID:11839291; TAS PMID:12027431
- tx (taxi): involved in, IEP PMID:11486054
- up (upheld): involved in, IEP PMID:11486054
- vs (vesiculated): involved in, NAS PMID:11486054
- wg (wingless): involved in, IMP PMID:11076769
- Zasp66 (Z band alternatively spliced PDZ-motif protein 66): involved in, IEP PMID:11486054
- zfh1 (Zn finger homeodomain 1): involved in, IEP PMID:1680377; IGI with sna PMID:1680377; IGI with twi PMID:1680377

Further genes annotated to more specific terms (35):
mthl1, pim, Ggamma1, mam, bin, wb, Ras85D, pbl, Abd-B, hh, smog, sgl, nst, wol, byn, jeb, hkb, thr, miple2, foi, sfl, shg, abd-A, gol, Ubx,
Gbeta13F, slp1, sage, ftz, miple1, srp, htl, pan, scw, cta

Identifier: GO:0007498
Parent terms: is a tissue development; is a animal gross anatomical part developmental process
Child terms with annotated genes: ectoderm and mesoderm interaction (3); digestive tract mesoderm development (5); gonadal mesoderm development (8); mesoderm morphogenesis (29); mesectoderm development (6)
